# slit diaphragm

Organism: Bos taurus
Source: Gene Ontology annotations
Aspect: cellular component
Evidence codes: IEA electronic annotation; ISS sequence or structural similarity

A specialized cell-cell junction found between the interdigitating foot processes of the glomerular epithelium (the podocytes) in the vertebrate kidney, which is adapted for facilitating glomerular filtration.

Genes annotated directly (3):
- KIRREL2 (kirre like nephrin family adhesion molecule 2): located in, IEA
- NPHS1 (NPHS1 adhesion molecule, nephrin): located in, ISS
- TRPC6 (transient receptor potential cation channel subfamily C member 6): located in, IEA

Identifier: GO:0036057
Parent terms: is a filtration diaphragm
